# photosensitive trichothiodystrophy 2

Organism: Homo sapiens
Source: Rat Genome Database disease ontology annotations
Evidence codes: IAGP association of genotype and phenotype

A photosensitive trichothiodystrophy that has material basis in homozygous or compound heterozygous mutation in the ERCC3 gene on chromosome 2q14.3.

Genes annotated directly (1):
- ERCC3 (ERCC excision repair 3, TFIIH core complex helicase subunit): IAGP from ClinVar; IAGP from OMIM; IAGP from ClinVar PMID:16947863; 3 more

Identifier: DOID:0111869
Synonyms: TTD2
Parent terms: is a autosomal recessive disease; is a photosensitive trichothiodystrophy
